GO term: evoked excitatory postsynaptic potential
Species: Mus musculus
Database: Gene Ontology annotations
Description: A process that leads to a temporary increase in postsynaptic potential due to the flow of positively charged ions into the postsynaptic cell induced by the evoked release of many vesicles of excitatory neurotransmitter at the synapse.
Identifier: GO:0098817
Parent terms: is a excitatory postsynaptic potential
Aspect: biological process
Evidence codes: IBA biological aspect of ancestor; IMP mutant phenotype; ISO sequence orthology

Genes annotated directly (2):
- Begain (brain-enriched guanylate kinase-associated): acts upstream of or within, IMP (occurs in neuron; occurs in substantia gelatinosa) PMID:27785460 | involved in, IBA
- Fmr1 (fragile X messenger ribonucleoprotein 1): involved in, ISO
